Organism: Homo sapiens
Source: ChEA3 tissue library, innate immunity
Content: genes co-expressed with the factor in samples of this tissue

Co-expressed genes (300):
SCAI, PCDHA4, DISP2, RPGRIP1L, ZNF445, ARHGEF12, GJC1, RBMS3, ZFP14, IFT81, XKR4, DPY19L3, ZNF677, DAAM1, SLC29A4, TNRC6B, C3orf70, SLC4A8, INTU, DNMT3A, TMEM67, KLHL7, CEP97, AS3MT, PSIP1,
ZNF292, LSAMP, IFT38, BMPR1A, NCAM1, CCDC90B, NF1, FAM227A, MBD5, KAT6B, MSI1, ARL10, ZKSCAN1, ATRX, DYNC2I1, CNTNAP3B, DOCK7, GPR173, CHD7, GABRB3, MINDY2, SLC7A14, VLDLR, CDH8, MAGI2,
PLCE1, MSI2, AKAP9, GPRASP3, SLITRK5, ZC3H6, TLCD2, CACNG8, IFT22, KIF3B, NEGR1, FER, RFTN2, LRRC37BP1, SAMD5, SMARCC2, ZNF395, NTRK3, PLEKHA6, GPC2, DNAJC18, ZFP30, HACE1, TBC1D24, ARHGEF9,
CLASP1, GABRA2, PCNX4, PROX1, FRRS1L, RNF150, GOLM2, SYT5, BOD1L1, NFIB, PAAF1, WDR17, TACC2, RAB40B, ZC3H13, ST8SIA1, CDH6, ABI2, FTO, LRRC49, MRTFB, CBX5, BICD1, AP3B2, ZNF8,
HECW1, CNKSR2, ZC3H14, C12orf76, LLNLF-187D8.1, DBN1, RAPGEF4, TMEM106B, NCALD, FSD1, SYTL2, MACROD2, PDS5B, ADAM22, CPT1C, STX1B, ZNF606, SANBR, CLSTN2, ZNF470, CRB1, VAMP2, SETD5, GABRG3, ADGRA3,
ATCAY, CELF4, PCYT1B, ACTR3B, KIAA1549, GPT2, CECR2, DENND5B, ZNF532, WNK3, TTLL7, FOXP2, SKIDA1, RNF157, PCDH15, CSMD2, RCN2, LIPG, DENR, ATP9A, USP49, CSNK1E, TSPAN6, VGLL4, AGO3,
SLC25A36, IPO9, NKAPD1, SOX4, SCN3B, ALDH7A1, ADGRL3, NSD3, CHGB, DPPA4, DDHD2, NUDT3, SCD5, ARK2C, MYT1L, MCF2L, EIF4G3, RP11-382A20.3, ZNF385D, ACVR2B, CAMK2D, RPAIN, PRRC2B, DMD, MIR1915HG,
PHF14, DDX6, C17orf75, CADPS, MARCHF6, CHRNA7, NOVA1, MTX3, SCRN3, CEP89, PPIL6, PTPN13, BRD3OS, DRAXIN, DOK6, PTK2, STXBP1, ZNF74, MAST1, TTC3, RYR3, TRMT9B, ST6GAL2, CACNA1B, KALRN,
CSMD1, CXCL14, SEC63, GARNL3, LUC7L3, SYT16, INTS3, IFT172, ADCY2, LIX1L, PM20D2, SPTBN1, PTGR2, PCDHB2, SOX6, NCKAP1, NR2F2, MORN4, KLHL23, KIF3A, FOXK1, PTPN11, TLCD5, SVOP, PYGO1,
SREK1, PLCXD3, YLPM1, SENP2, RGMA, KLF7, ENOX1, CASC3, DYNC2LI1, SRCIN1, SLC12A2, SULT1C4, NUCKS1, ZEB1, NME7, CCDC180, FBXO45, MAP3K9, FAT1, SEPTIN7, SHANK2, ZNF558, PNMA2, ZNF37BP, ARFGEF3,
KATNAL1, RIMS1, NLGN1, TCEANC2, GRIN2B, SOX11, TP53BP1, MYEF2, PIK3R3, SACS, ARMCX4, PLEKHG1, ZFYVE9, PTPRG, NAP1L1, GPALPP1, MATR3, RSF1, NALF1, FZD3, SRGAP3, CASTOR3P, GNG4, IGF1R, ADD2,
HLTF, CRACD, ZNF714, TMEM231, PCLO, CCDC102B, CADM1, CNTNAP2, PTPRZ1, RP11-722G7.1, UBA5, PNN, PPP2R2B, SPAG16, FAM171B, ZNF512, ROBO1, NONO, DPY19L4, IFT54, CLCN3, FUT9, KIAA1958, CFAP263, NPHP1

Transcription factor: ZNF605 (zinc finger protein 605)
